Transcription factor: Ppara (peroxisome proliferator activated receptor alpha) (part 2 of 4)
Species: Mus musculus
Database: TFLink, small- and large-scale evidence

Targets, continued:
Vmn1r192, Or52n20, Irf8, Ccdc159, Slc15a5, Ociad1, Mlx, C4bp, Anxa6, Kif3b, Mapk1ip1, Mex3a, Gramd2b, Creb5, Tapbp, Arih1, Dpy19l4, Orc4, Dusp18, Nicn1, Ar, Ccdc30, Gnb1, St3gal2, Dip2c,
Tmc1, Fam117b, Tbc1d16, Gm9978, Itga10, Gemin8, Aplp2, Garre1, Uqcrc1, Fbxw5, Tnks2, Mettl25, Sirt2, Rps28, Fbxw4, Capns1, Gm11096, Ptpn1, Hspa1l, Fitm2, Mtrex, Eef1akmt4, Ube2e1, Mndal, Retreg3,
Polr2d, Gpx1, Mrpl30, Myo1g, Cdk7, Slc13a5, Slc34a3, Pabpc4, Kif1c, Pigh, 1700064H15Rik, B2m, Tmsb15l, Vrk2, Ngf, Pgam1, Calr4, Cggbp1, Tep1, Ablim1, Hs3st3b1, Pcf11, Nr1h3, Ro60, Pwwp2a,
Myo1b, Nr5a1, Alkbh2, Ewsr1, Sdhaf2, Gas1, Ugt2b1, Pgam5, Sfpq, Fam241b, Prodh2, Eef1akmt1, Plpp2, Pram1, Acvr1b, Tnr, Insig2, S1pr4, Sema3a, Fcgr3, Myl12a, Polb, Stfa2l1, Wdpcp, Gbp7,
Kntc1, Zfp28, Spef1, Ephb2, Luc7l, Etv5, Cfap210, Pip5k1a, Nup153, Cd300a, Lrrc73, Pno1, Arl8b, Gpsm2, Rasa3, Mag, Slc33a1, Med25, Bcor, Tacc2, Pole4, Arpc3, Txndc16, Csf3r, Cmc4,
Dffa, Stk11, Ano2, Sptb, Gm10306, Slc49a3, Acot1, Nol11, Nfx1, Psmg2, Ccdc112, Sema4c, Atf7ip, Spata2, 4930558K02Rik, Skp2, Zkscan17, Tnfrsf1b, Trpv4, Ncoa1, Rpl19, Setd6, Sox21, Atpaf2, Ptges3l,
Mmp21, Gja4, Itfg2, Ext1, Abcb7, Grtp1, Lvrn, Adamts5, Copg1, Gramd4, Ttc4, Entpd7, Ipo4, Pla2g4b, Unc45b, Siae, Spcs1, 6030452D12Rik, BC024978, Axin2, Tent5b, Trim34a, Bub1b, Elmo3, Aspscr1,
Bnip3, S100a1, Trim56, Ncapd2, Faap24, Wwp2, Rilp, Serpina3m, Exoc7, Nop16, Usp40, Wipi1, Haus4, Asb15, Stau1, Wdr90, Eml6, Smarcad1, Adgra3, Chtf18, Dnajb2, Bcar1, Xrn2, Rnf139, Atg3,
Ppfia1, Zfp750, Mbd4, Rims3, Elovl4, Fabp5, Thoc7, Mlip, Nim1k, Ppp6c, Pbrm1, Pmaip1, Gon7, Dagla, Gpr55, Dele1, Or4a70, Mcf2l, Tent5a, L3mbtl4, Nudt14, Epn2, Scaf11, Bahd1, Med31,
Or2ag2, Topbp1, Mau2, Bpifa6, Naa16, Fkbp3, Nucb1, 5730522E02Rik, Alcam, Trp73, Dchs1, Art3, Snrpa, Rpl22l1, Ywhaq, Gpbar1, Cyp2c69, Cxcl16, L1cam, Prxl2b, Ice2, Tatdn2, Fbxl9, Chst8, Usp27x,
Cdh2, Kcnrg, Armc5, Ubiad1, Cox7a2l, Timd2, Gabrr2, Zfp420, Trim46, Usp54, Arhgap33, Gm10717, Slc25a27, Mrpl19, Adra1b, Ptgs1, F5, Mis18bp1, Slc35e3, Ftcd, Olfml2b, Fntb, Sync, Bcl6, Fgd6,
Dlx1, Rnaset2b, Hmcn2, Tafa3, Terf2ip, Serpine1, Nktr, Synpo2, Zw10, Lpp, Zfp846, Slc30a9, Acot7, Pabpc1, Fgfr2, Emc1, Angptl8, Slc26a8, Pla2g12a, Ei24, Spi1, Mccc2, Cmpk1, Sf3b4, Sh3d19,
Or2d2b, Zbed6, Pard6a, Pacsin2, Utrn, Crebl2, Nsmce4a, Ptchd1, Phlda1, Aamdc, Slc25a11, Cd46, Trim38, Stag3, Ca8, Ppia, Tra2a, Ppp1r13b, Slc28a1, Gm10277, Stk26, Ca11, Swsap1, Trappc6a, Chic1,
Greb1l, Nbeal1, Gm20503, Phtf1, Dtd1, D630045J12Rik, Nr4a1, Dlgap4, Kars1, Rps2, Serpina5, Krtap1-4, Mpdz, Arhgap39, Ptprk, Orm2, Erbin, Dek, Arhgef39, Fancf, Pcyt2, Psd4, Susd1, Gmcl1, Zfp512b,
Fer1l5, Tmem64, Opn3, Me3, Nbn, Rpe65, Kansl1, Adipor2, Slc2a4, Ndufs3, Tcaf1, Gm10715, Imp4, Srrm2, Tsks, Saa2, Sec23b, Npnt, Tmed10, Cenpx, Zbtb42, Snrpf, Ppdpf, Ddx17, Socs2,
Ahctf1, Nkrf, Ctbs, Osbp2, Fcgrt, Dnpep, Eprs1, Krr1, Trp53rkb, Slc25a51, Or4a15, Ap4b1, Nap1l4, Prpf39, Brcc3, Heatr6, Adgrb2, Hrh3, Arfip1, Lrrtm4, Pitx3, Ak4, Aadat, Ankrd52, Cdc14b,
Zfand1, Dapk3, Cetn3, Gm12353, Pnp2, Zfp608, Xpo4, Ccdc68, Muc1, Mtnd4l, Ntsr2, Sfxn1, Bcas1, Mms22l, Tnfsf13b, Slc71a2, Ociad2, Gm14403, Lrrc20, Eif2d, Rdh16f1, Vwa8, Sox12, Epb41l1, Atp6v0c,
Mgst1, Ciao3, Slc16a6, Otud7b, Tap2, Zfp710, Ifit2, Aph1a, Fut8, Med11, Fbxl7, Rce1, Hfe, Mrpl57, Hrh2, Rhpn1, Bptf, Nf2, Akr1cl, Grem2, Spryd4, Nup37, Pthlh, Ctsl, Tsc2,
Foxp2, Adm, Cdyl2, Ggt6, Syt2, Fam25a, Tlcd4, Trappc11, Ugt1a1, Zdhhc2, Srfbp1, Setd7, Rps21, Cep192, Zbtb24, S100a11, Inhbc, Nat8f4, Ppp2cb, Iah1, Mapk15, Mxd4, Eipr1, Serpinc1, Acot12,
Igfbp7, Mex3c, Nt5e, Xaf1, Vmn2r118, Pzp2, Ctsd, Pros1, Rnpepl1, Ddit4, Sfswap, Arhgef6, Aco1, Slc30a1, Tmem14a, Tmem11, Mrfap1, Kdm7a, Traj37, Tfb2m, Syt14, Bltp3b, Dock8, Cog2, Cd33,
Cmas, Bank1, Sbno2, Ube2s, Rhou, Klf11, Kazald1, Brme1, Tipin, Patj, Enpp3, Zfp882, Srsf4, Srsf5, Avl9, Lgi3, Slc6a8, Tlk1, Zmynd8, Cnn3, Lipa, Dnaaf10, Steap3, Ctdsp2, Pclo,
Cox7c, Bsg, Gclc, Robo1, Ino80e, Zmym5, Trim30d, Slc25a2, Alkal1, Or5p56, Clasrp, Dpy19l3, Gpr160, Cobll1, Myo18a, Knop1, Alg3, Pmpcb, Sigirr, Fbxo46, Mrps11, Haus6, Gad1, Acot13, Cdc42ep2,
Arhgap15, Pdia6, Hhatl, Scd4, Hdac1, Ifnb1, Gata3un, Traj57, Napb, Ugcg, Vmac, Lrrc27, Ino80c, Cenpu, Rabggta, Calr3, Dcun1d1, Fzd6, Esco1, Rbm8a, Gpank1, Cabin1, Prkcsh, Sez6, Safb2,
Katna1, Plpbp, Eif3f, Kl, Efcab9, Suz12, Dpp8, Zc4h2, Urad, 4930444P10Rik, Sntg1, Insr, Scgb2b2, Triap1, Kcnn1, Fam107a, Cib2, Psma1, Gm28044, Ndufa2, Apoe, Itm2c, Cep68, Uimc1, Mosmo,
Siah2, Ebf2, Sparcl1, Cipc, Ensa, Tceal1, Slpi, Tnni2, Ces1e, Czib, Galk1, Ikbke, Bahcc1, Tsr1, Zfp511, Mtmr3, Csnk2a1, Cox5b, Plxnb1, Cotl1, Serpina1f, Rbfox3, Nme6, Mroh8, Ndufb4,
Gm21985, Rhobtb3, Chd6, Ctla2b, Rad18, Cadm2, Bdh2, Golga7b, Noxo1, Serinc1, Phldb2, Appl1, Isl1, Tmsb15b1, Vipas39, Mageh1, Fadd, Nifk, Lztfl1, Pcm1, Gm28042, Arl8a, Zc3h13, Cgref1, Catsper2,
Wdr89, Cdk5rap1, Hells, Adcy10, Myo1d, Ccdc3, Wdr59, Sack1g, Dicer1, Pik3ip1, Ssrp1, Vldlr, Rsrc1, Wdr5, Dad1, Sgip1, Fam43a, C1galt1c1, Pms2, Bivm, Gpd2, Prl3d3, Cpne3, Smpd3, Uros,
Tomm5, Tom1, Zfp141, Rer1, Igfbp4, H2-K1, Sorl1, Ccdc57, Dynll2, Zfp687, Stxbp3, Gucy1b2, Timp2, Fignl2, Gm10644, Camk1d, Zfp644, Pcsk9, Zmym3, Foxj3, Efhd1, Smpd1, Rbp7, Ap3m2, Agap1,
F12, Epc1, Kifbp, Fcrl2, Hoxd4, Foxa1, Mpnd, Hmgn3, Acp1, Osbpl11, Tmie, Cxxc5, Atxn3, Cdca7, Arpp21, Ybx1, Golga7, Gimd1, Slc46a1, Stbd1, Arl6ip5, Rapgefl1, Ccdc126, C1qtnf2, Tcea1,
Git1, Maoa, Ppp1r11, Hmmr, Rpp25, Or6c6c, Ndrg1, Kctd14, Unc93b1, Tmem129, Ccdc134, Ston2, Rbks, Psmb9, Trpc4ap, Baiap3, B4galnt4, Pnpla8, Abcf2, Zfp41, Hs3st1, Hsd3b1, Drd1, Usp49, Slc15a2,
Epop, Greb1, Idh3b, Gab2, Pex13, Mylpf, Mier3, Dgkd, Uvssa, Nudt12, Haus5, Adam17, Snx32, Asgr1, Cilk1, Zfat, Parp8, Ache, Wdr83, Ndfip2, Hsd3b3, Cyp4a12b, Gm10032, Vcl, Samd14,
Usp18, Aldh9a1, Scn2b, Ywhah, Med13l, Jrkl, Slc25a33, Dnajb6, Crisp4, Rsf1, Endog, Plaat3, Cebpz, Gng7, Neil1, Kdm5a, Tlcd1, Scd1, Helz2, Ift52, Atp2b1, Parl, Ly6e, Cd28, Aasdhppt,
Zbtb44, Adi1, Sri, 9430097D07Rik, Insig1, Ercc6l, Dynlrb1, Ccnt2, Atf6, Haus1, Zfp760, Tmem145, Lrrc58, Chrdl2, Epsti1, Coa8, Taf10, Trappc12, Anxa2, Nod1, Borcs5, Ptcd2, Thrap3, Ebpl, Dqx1,
Phyh, Cnih2, Cpsf4l, Or6s1, Sem1, Tspan18, Tcp11l2, Ints8, Enpp1, Rock2, Med12l, Serf1, Rbm47, Gfod1, Clk4, Phf20l1, Mtmr9, Mrpl22, Pagr1b, Foxo1, Mogat2, Apbb1, Cdyl, Recql5, Ier3,
Preb, Plcxd2, Tns1, Snhg16, Cav1, Eral1, Mtln, Pkd2l2, Ifit1, Kdm5c, Ccne1, Micos13, Cep76, Trak2, Tcn2, Timm21, Nxpe2, Pcgf6, Cdcp1, Zfp599, Rbbp8, Hspa8, Ucp2, Slfn2, Etfrf1,
Adam33, Gnl3, Myg1, Hlx, Ube2i, Sdr9c7, Mak, Osbp, Ms4a1, Cyp2d11, Zfp248, Ice1, Slco4c1, Etf1, Atm, Smoc1, Mkrn1, Dsn1, Snai3, Gm38303, Ppm1f, Zfp74, Top2b, Cdk13, AU040320,
Tpra1, Zfc3h1, Hunk, Golgb1, Pde7a, Senp3, Nudt16l1, Klhdc1, C1qc, Naca, Tshz1, Sppl2b, Dohh, Tff1, Zc3h11a, Map2k4, Ldhd, Fchsd1, Crlf3, Map2k6, Ribc1, Lpcat3, Fus, Tmem120a, Ttc39c,
Pfas, Spin1, Impa2, Renbp, Spa17, Chit1, Mmp27, Uhrf2, Nprl2, Rfesd, Hcn1, Lrrc36, Eml4, Ccsap, Supt16, Ski, Itpka, Sf3a1, Rusc2, Cacna2d4, Tax1bp1, Chd3, Trim37, Ulk4, Zcrb1,
Fer1l6, Igkv8-30, Nfkbid, Tlr3, Mex3b, Syt11, Klf15, Cpsf6, Alg13, Tmem242, Pmf1, Syn3, Rhog, Pcgf2, Fam111a, Trmt44, B3gnt8, Abitram, Taf1b, Pcp4l1, F2rl1, Lig4, Tent5d, Zmynd10, Rbm26,
Rbbp6, Ptprs, Rps4x, Emg1, Gadd45gip1, St6galnac2, Gm10964, Sh3bp4, Cirsr, Vps28, Ucp3, Gsk3b, Slc26a9, Gpx7, Arf4, Zc3h6, Mup6, Synj2, Hacl2, Ftl1, Usp28, Grb14, Jkamp, Slc39a7, Ccn5,
Slc66a2, Gm42688, Acox2, Fen1, Pias2, Tnfrsf13c, Or4d1, Gtpbp10, Fbxo15, H2-Q10, A530016L24Rik, Rpgrip1l, Stk3, Sdc3, Myef2, Prr3, Slc43a1, H2ac13, Hist1h2ap, Klhl11, Rchy1, Zfp825, Ttc19, Cab39l, Khsrp,
Ugt2b35, Plcb1, Sirt4, Rrad, Pex12, Entpd1, Camk2d, Lars2, Depp1, Smap2, Oaz2, Vmn2r89, Rpp30, Snapc2, Gm20403, Cdk4, Fam171a1, Adamtsl5, Slc26a2, Zfp692, Rabepk, Ercc6l2, Ube2r2, Borcs8, Mb21d2,
Slc35b4, Drg1, H2bc14, Ptpn23, Apbb2, Sec24b, Plvap, Ermap, Esrrb, Srprb, P2rx7, Rfc4, Fdx2, Gys2, Dnajb13, Prkar1a, Pik3cb, Alpk2, Tomm7, Glyctk, Dda1, Casp9, Arhgef10l, Nova1, Ttc17,
Mtcp1, Mrpl13, Xpo7, Ablim2, Afg3l1, Aspg, Irx3, Gm5113, Ighv1-11, Ctr9, Nf1, Tmem245, Eva1c, Rgs12, Clrn1, Utp4, Tpgs2, Fimp1, Hsph1, Caprin2, Ndufa9, Capn2, Ppp2r3a, Dennd11, Bmpr2,
Or8g35, Tor4a, Tmem115, Clcn7, Trim36, Tti1, Arf3, AA986860, Snx16, Avpr1a, Aen, Vamp2, Lrp1, Slc45a3, AI854703, Aff1, Fbxw27, Thap2, Heatr3, Repin1, Lrsam1, Upf3b, Marcks, Gm11627, Arl2,
2210016L21Rik, Foxo3, Plxnb3, Eif4a3, Xrcc5, Smad4, Fcmr, Strap, Ticrr, Ang, Zfp382, Idh2, Rnf4, R3hcc1l, Cfap144, Pus1, Tppp, Wdr24, Prmt2, Zfp518b, Ttll12, Psmd13, Wdr25, Cdo1, Optc,
Fgd2, Fgf9, Spdya, Zfp383, Sumo2, Pspc1, Wnt5a, Kifap3, Abcc3, Nmb, Taf8, Ranbp9, Lias, Heyl, Gbp2b, Flrt2, Med1, Ptgs2, Fndc7, Atp5f1e, Zbtb9, Kyat1, Ttc39a, Atad3a, Macrod1,
Gpr135, Ppie, Vcf2, Brat1, Tbcb, Nhsl2, Tmed8, Chp1, H2-DMa, Fam50b, Gm21958, Klhl10, Dap, Bnip3l, Defb30, Spint2, Wfdc16, Dguok, Mroh3, Saa4, Hnrnpm, Hpd, Tk1, Adat2, Fxyd1,
Tprg1l, Pfkfb1, Gjc1, Prkaa1, Gclm, Cacng2, Ccser2, Zfp758, Meiob, Kmt5c, Ston1, Itgb2, Parp3, Utp18, Erln, Tmsb4x, Znhit3, Nr1i3, Rasa4, Erp29, Cyb5r4, Rab11fip1, Ptgfr, Snrnp48, Zswim6,
Atrx, Ppp1r36, Irf2bp2, Cbll1, Rps15a, Mypop, Trpm2, Cpd, Tbk1, Slco1a1, Txlnb, Prpf6, Mapda, Cftr, M6pr, Mrpl37, Traj9, Ago3, Tomm6, C1rb, Zap70, Cfap61, Spag7, Ift74, Ufc1,
Plekha6, Ftsj1, Isoc2b, Epb41l5, Ube2ql1, Cherp, Coa7, Kri1, Ergic1, Katnb1, Exd2, Gba2, Cyld, Chordc1, D930048N14Rik, Yipf2, Slc35e2, Tmem151a, Scai, Atg13, Parn, Prcp, Mettl6, Cxcl3, Ptcd3,
Cyp2b9, Trim27, Pde4c, Racgap1, Ercc3, Rabif, Nt5dc1, Nkpd1, Smap1, Aarsd1, Ap1s3, Katnbl1, Disp3, Prdm16, Eif4e3, Pip5kl1, Ate1, Nme3, Gdf5, Ddx51, Tpd52, Tmem234, Acer3, Vdac1, Ccdc63,
Sh3yl1, Trmt2a, Daxx, Ccna2, Iftap, Trrap, Nup88, Gm10718, Msantd2, Trmu, Rcl1, Uck1, Nrtn, Afmid, Gria3, Psme4, Tchhl1, Gm6658, Spata20, Rnasek, Slc30a3, Unkl, Dnajc5, Pheta1, Trappc8,
Lilra5, Mta3, Tut1, Sec14l1, Kcnip2, Golga3, Rabggtb, Ccdc146, Cenpo, Katnal1, Chpt1, Gramd1a, Pprc1, Acot6, Zfp322a, Lonp2, Bbof1, Esyt1, Fnip2, Zbtb14, Rbl1, Ndufaf7, Klf16, Trabd, Prkab2,
Nasp, Nrn1, Pacsin1, Myl3, Gm20390, Rhox11, Nkiras2, Zhx1, Mrpl33, Cep70, Adamts3, Cep57l1, Prdm9, Uba5, E2f7, Tmem163, Tln1, Ace2, Cyp4f16, Far1, Eif6, Stx8, Zfp35, Ercc5, Med14,
Mbd6, Zfp36, Pigc, Igbp1, Angpt1, Dlx6, Eda2r, Dip2a, Qtrt2, Resf1, Fgb, Ugt1a5, Anapc4, Pcbd1, Ipcef1, Zfp27, Gosr1, Coprs, Pomt2, Parp2, Nfkb1, Esrra, Ccnt1, Havcr2, Rbm17,
Gm9925, Fnta, Bnip1, Traip, Mtif2, Cxcl12, Isoc1, Mia2, Dscc1, Zfp335, Usp5, Slc22a21, Cpeb3, Gfm1, Asxl2, Khdrbs3, Nlgn2, Slc12a6, Chchd1, Polr2c, Txlng, Pip4k2c, Rbck1, Chrac1, Mief1,
Lilrb4b, Ptprd, Znhit1, Hal, Tac4, Dnajc15, Hinfp, Sprtn, Ackr2, Fdxacb1, Bambi, Snx22, Zbtb21, Gpx4, Gpd1l, Gm26596, Harbi1, Mta2, Net1, Siah1a, Kctd13, Neurl2, Tmbim6, Parm1, Man2c1,
Xndc1, Abat, Myh7b, Auh, Nkiras1, Shmt1, Rgs1, Ndufb7, Oxtr, Ppp1r7, Tbr1, Omd, Tenm3, Fam131b, Rflnb, A2m, Map1lc3b, Stag1, Pik3cd, Senp8, Ap2s1, Mroh2a, Snrnp200, Fgfr1op2, Ddx21,
H2ac4, Smc4, Atp5if1, Cdan1, Primpol, Cog3, Pls1, Nrm, Pif1, Cxcl2, Rtn4, Moxd1, Ppm1j, Timm13, Spry1, Hmgb3, Arid5b, Cerkl, Kif13a, Mon2, Trmt61a, Zbtb22, Dnm1l, Ube2t, Pex7,
Nlrp9c, Glrx2, Rrp8, Znrf2, Apaf1, Fam110b, Copz1, Etv4, Prkar2a, Abr, Tenm4, Akt3, Tafa5, Nlrp1a, Ints6l, Setd5, Clec4a1, Fhl4, Ythdc2, Kiss1, Nr2f2, Lrpap1, Sox6, Rigi, Taf1d,
Il6, Dao, Mtpn, Mlf2, Zc3h12a, Ugt2b36, Hgfac, Dmrta1, Zfp954, Dgkg, Nbeal2, Sars1, Ap1s2, Ankrd39, Scn1a, Gfra3, Tfg, Dusp11, Fv1, Taf4b, Abi1, Mipep, Mesp2, Klhdc2, Taf12,
Snx21, 6330409D20Rik, Enpp5, Ndc80, Havcr1, Map4k1, Ercc4, Cln6, Kdf1, Nub1, Neu3, Eef1a1, Cmtr1, Ercc6, Pphln1, Cnot9, Mrps17, Rpl13, Card19, E2f4, Gm7008, Gpi1, Armh1, Rfx7, Ndufb11,
Dync2i1, Cass4, Iars2, Crb3, Cmya5, Rpl23a, Nsd1, Riok2, Fcgr4, Atp5f1c, Sgo2, Snrnp70, Nt5m, Dnajb7, Nipsnap3a, Srsf11, Med19, Trem1, Mkrn3, Dennd5a, Lamtor5, Nedd8, Rngtt, Ankrd11, Tax1bp3,
Kidins220, Prrg4, Eif2s2, Ube2d1, Sfxn3, Prelid1, Rasal3, Kmo, Dok4, Rab3gap2, Ntm, Nup160, Lin52, Dcaf12l1, Dap3, Adss1, Ranbp3l, Bst2, Septin11, Mecr, Cmtr2, Cep250, Abhd4, S1pr2, Sos1,
Mettl4, Slc25a19, Urb2, Msl3l2, Pacrgl, Map3k13, Creb3l3, Tmem220, Cpne4, Cdc14a, Kpna3, Llgl2, Arrdc1, Fcgr2b, Tmem69, Cd200l1, Txlna, C8g, Ccdc107, Btbd9, Tnrc18, Pxn, Tspan12, Setbp1, Neil2,
Strn, E130208F15Rik, Prkca, Ubap1, Slc10a1, Hoxb3, Cks1b, Zcchc10, Ptch2, Prkab1, Dusp5, F830016B08Rik, Ppp2r5b, Rhoh, Rbm46, Psat1, Zkscan16, Rpe, Arl1, Tgtp1, Lrriq3, Oxnad1, Or8g4, Zfp422, Tmem256,
Ehd2, Slc25a12, Ddr1, Zmiz1, Nle1, Ilrun, Slco1c1, Ing4, Ywhae, Traf7, Ntn5, Vgll4, Dnajb11, Clec3b, Cstdc2, Gpc4, Cd59b, Cavin2, Topaz1, Dennd10, Pnisr, Iqsec2, Fsbp, Cfdp1, Mbip,
Slc9b2, Glrx3, Gtf2a1, Tusc3, Snapin, Pten, Top3a, Cdc73, Rgl3, Rpap1, Sqle, Ccdc125, Mapk12, Fn3krp, Atp8b4, Usp33, Commd10, Yod1, Gnai2, Camkk2, Ttc9c, Mrpl20, Vamp4, Calr, Gprc5c,
Zfp58, Gng10, Fau, Tirap, P4hb, Clmn, Inhba, Sin3b, Babam2, Eif4h, Srek1ip1, Ccdc66, Smu1, Rnf113a1, Mrps5, Wdr81, Podn, Rpl15, Hnrnpc, Pik3ca, Gpr141, Gm20431, Gstk1, Hyal3, Tgfbr2,
Ndrg2, Gphn, Gsk3a, Dnaaf11, Timmdc1, Mmp11, Zscan20, Arc, Tcf19, Kat5, Gabarapl1, Arhgap18, Hat1, Aktip, Rnf151, Tbc1d7, Heg1, Tbc1d15, Grap2, Mif4gd, Bud13, Map3k14, Ppip5k2, Kazn, Cmah,
Ppm1h, Zfhx2, Sarnp, Gys1, Lrrc42, Map7, Angel2, Bscl2, Ptov1, Gne, Ikzf4, Vav3, Actn3, Zbtb39, Pex10, Letmd1, Emilin2, Nckipsd, Vnn1, Ficd, Ino80, Cenpc1, Crygs, Laptm5, Arhgef1,
Tmem158, Prickle4, Ythdc1, 1700020L13Rik, Rbp1, Nr2f6, Gkap1, Kif19a, Rb1cc1, Mtrf1l, Zfp563, Mex3d, Cyp2c50, Dync2li1, Cryba4, Arhgef12, Lamp1, Pigx, Sgk1, Slc35h1, Rad21l, Zfp653, Mphosph10, Mcm10, Dock6,
Rnf31, Kcna7, Tcea3, Htr1a, Ncaph2, Snw1, Pmm1, Olfm1, Cd72, Smpdl3b, Cyp2j9, Elovl3, Zfp217, Krtcap2, Tbxas1, Uqcrfs1, Agfg2, Creb3l2, Zfp791, Or5ak20, Ttc24, Nmnat3, Zswim7, H2aj, Apoa5,
Kif24, Magoh, Trim39, Ubd, Smad3, Macrod2, Lig1, Usp46, Tmem79, Dvl1, Zbtb3, Phf19, Dst, Cactin, Ralbp1, Tnfaip8, Acat3, Anxa5, Sult1b1, Srsf6, Cyp4a12a, Dcun1d5, Rgsl1, Sumf2, Exd1,
Glo1, Numa1, Or9m1b, Eaf1, Abca5, Pdlim4, Nphp3, Cyp2c29, Aldh1a1, Cfap52, Mkrn2os, Ankrd17, Gm10961, Pcx, Islr2, Cd81, Lamc1, Nr1i2, Lrrc14b, B4gat1, Wdr35, Dio1, C1ql4, Dnajc4, Cryl1,
Brk1, Atg4d, Tg, Rerg, Pwp1, Ric8a, Fbxo45, Phf13, Ube2c, Sfrp4, Pcif1, Psmd2, Iqank1, Xylt2, Sncaip, Arl14ep, Kat14, Zfp951, Smarcd1, Klhl2, Rnf24, Canx, Csnk1a1, Pamr1, Emd,
Pard3, Cyba, Stab1, R3hdm4, Cep44, Dipk2a, Fbl, Snx14, Jmjd7, Pyroxd2, Srp9, Rubcn, Polr3g, C2cd4c, Tspo, Tmem203, Pes1, Ttll9, Pan2, Usp35, Stxbp5l, Pdpr, Mettl8, Tuba4a, Drosha,
Pcyt1a, Ppp3ca, Dnm3, Tram2, Lcn2, Nr1d1, Gramd1b, Crtc2, Hvcn1, Rasal2, Rps6, Crk, Rftn2, Samsn1, Alkbh3, Slc11a2, Elapor2, Hbp1, Gabpb2, Cadps2, Bach2, Dph5, Tomm22, Ergic3, Dnaaf6,
Celf3, Slc22a30, Msx1, Hsd11b1, Proz, Lurap1l, Cth, Cldnd1, Sgk2, Mtmr4, Naa60, Cdkn2a, Jmy, Rad51ap1, Zbtb37, Skp1, Tmem185b, Ago4, Zfp106, F8a, Prrx1, Hipk2, Armc2, Hcrtr2, Zfp184,
Cox15, Plekha8, Cyp46a1, Cda, Tex10, Emid1, Etfdh, Cdkal1, Slc67a1, Arhgap28, Mrpl3, Fchsd2, Pea15a, Dcph1, Hip1r, Impg1, Mlxip, Dpysl5, Adgb, Taf4, Bsdc1, Slc68a1, Casz1, H6pd, Nav1,
Zfp94, Brd3, Itpa, Chadl, Ubxn4, Spaca6, Garin1b, Ganab, Eri3, Jade3, Bop1, Steap2, Srrm1, Idua, Ccrl2, Bub1, Tmem101, Picalm, Prc1, H2az1, Rtf1, Gm20661, Plcb4, Slc35c1, Ginm1,
Nek3, Samd1, Bloc1s1, Rcor1, Wapl, Slc5a12, Pcgf3, Wwp1, Timeless, Ggt1, Tfap2c, Vps39, Ube2h, Ift38, Swt1, Chrd, Npff, Adh7, Unk, Rps6kc1, Elk1, Trpc5, Gprc5a, Slc7a7, Ptrh2,
Rprm, Paqr5, Pcmtd2, Adam8, Crip2, Rbpms2, Stat5a, C5ar2, Aprt, Ripk4, Gnl2, Spmip9, Zfp410, Aco2, Cyp3a59, Prr12, C1qa, Ppp4r4, Phb2, Cse1l, Get1, Acbd5, Cyfip2, Lmnb2, Abhd17c,
Zfp414, Rps5, Rnase12, Mgarp, Col28a1, Dcakd, Cyrib, Dpf3, Taar3, Zbed4, Erh, Dip2b, Vipr2, Kpna1, Dhx37, Lclat1, Rdm1, Rab28, Ccdc86, Ighd5-7, Gabbr1, Trim2, Bend4, Cyth2, Uba52,
Tor1aip2, Ldaf1, Araf, Spata24, Eva1b, Ly75, Apc2, Lrat, Errfi1, Rpsa, Rpp40, Mn1, Peli3, Acaca, Phospho2, Etaa1, Clcn3, Fyn, Gdpd1, Dus3l, Tfpi, Cacna1g, Pdzd11, Chaf1a, Sh2d3c,
Zc3h12d, Slc29a3, Syt8, Cntnap4, Akna, Samd8, Dnah2, Med18, Rasa1, Nagk, Usp32, Mroh1, Tubb6, Zmynd15, Chil3, Rps8, Dym, Zfp11, Tmem97, Ivns1abp, Mastl, Lyrm9, Adgrb3, Ccnb1, Rnf146,
Cldn3, Ift172, Acp2, Tap1, Abt1, Gbf1, H2ac21, Slx4, Prkag1, Pappa2, Eif3d, Coasy, Cspg5, Pomp, Fbrsl1, Slc25a18, Arf1, Mbtps2, Gpr107, Tmem200b, Bola3, Mrps7, Tcf7, Mug1, Tfdp2,
Nhsl1, Ldhc, Tmem62, Keg1, Fam161b, Vbp1, Zfp362, Bap1, Thoc6, Zfp81, Nptx2, Ogt, Rgs3, Cdc42, Cutal, Serpina11, Dgcr6, Pcnx3, Gtf3c5, Ebi3, Trpm7, Tle3, Banp, Prxl2a, Pold4,
Cuta, Xrcc1, Coxfa4l3, Dcaf6, Mrpl51, Ube2e2, Lyst, Gdi1, Ten1, Ddx46, Dclre1b, Tmem201, Caap1, Hnrnpr, Hnrnpa1, Ptgr3, Alg2, Derl1, Smchd1, Ptms, Ccno, Or4k51, Lcp2, Ahi1, Zfp715,
Dock7, Amt, Zfp712, Epha2, Wdr75, Eif2ak1, Ankrd27, Fzd8, Snip1, Smim30, Cldn1, Asf1b, Mapk6, Mdm2, Leng8, Rpl8, A330017A19Rik, 1700056E22Rik, Yy2, Klrb1f, Kash5, Tars3, Atp1b2, Mcmdc2, Mettl1,
Nacc1, Gorasp1, Tshb, Hjv, Trim44, Rab5c, Zfp207, Sh3bp2, Serpinb6a, Anks6, Baiap2, Arl4a, Epb42, Rhbdl1, Acsm1, Maml3, Vwa5a, Tspoap1, C2cd4a, Wasf2, Ccr6, Ppfibp2, Pdcl, Dnajc13, Neurl1b,
Ccdc50, Iqcb1, Asic1, Jakmip1, Ccdc34, Tbc1d8b, Alms1, Pnma1, Ntn3, Atn1, Josd2, Usp9x, Grm8, Ocm, Adamts14, Clcn6, H2-T13, Mapk8ip3, Phf10, Fas, Psmd11, Bad, Ifrd1, Poln, Lrpprc,
Tal2, Ces1d, Crnkl1, Actr1b, Btg3, Lgals4, Cacnb1, Sgo1, Dcp2, Wnt2, Myf6, Pkn1, Trmt10c, Otx1, Stk4, Ammecr1, Rapgef4, Zfp369, Trim16, Adamts10, Ppp2r5d, Pde4d, Caln1, Adss2, Angptl1,
Hacd4, Slc22a1, Tfrc, Or2h15, Zzz3, Phb1, Alg12, Adam1a, Fmnl3, Samm50, Arhgef40, Uroc1, Slc9a5, Zfp638, Svip, Mfsd2a, Cpox, Stub1, Plekhg5, Zfp691, Wdr12, Adpgk, Smim10l1, Slc25a35, Epg5,
Met, Ttc3, Wfs1, Npy4r, Mtcl2, Agpat1, Wtap, Fads6, Ppan, Ulk2, Orm1, Sugp2, Gm5475, Klhdc4, Dcaf7, Ap1g2, Ikbip, Rarres2, Spring1, Mtfr1, Traj4, Syt9, Nusap1, Ndnf, Omg,
Upf2, U2af1l4, Acvr2a, Bmp2k, Rac2, Tpt1, D930020B18Rik, Sgsm1, Ywhag, Dcaf10, Vti1b, Adgrg2, Arl5b, Tarbp2, Bin1, Mcur1, Ugt1a2, Eif4enif1, Cenpm, Kif18a, Ndufa3, Papln, Zfp174, Ypel5, Hivep2,
Ttll1, Nom1, N4bp3, Abcg8, Trappc14, Asic3, Eme2, Kitl, Cdk5rap2, Gstt1, Mtpap, Lekr1, Vkorc1, Mcph1, Abtb3, Smo, Trim12c, Acot5, Cmtm8, Arhgef26, Mns1, Ublcp1, Zfp507, Ndrg4, Ppard,
Tal1, Cask, Stat6, Slc25a44, Kmt5a, Cfap184, Vipr1, Rbm19, Scp2, Tmem80, Fry, Psmb7, Izumo4, Rbms2, Mup7, Tmem168, Ncf1, Naxe, Hgs, Gm5141, Cdc42ep5, Cfap57, Ccdc73, Atoh1, Tesmin,
Ap5m1, Atxn1l, Bcl2, Pnpo, Folr2, Prkd2, Ak3, Smco4, Bmf, Trmt6, Fam20a, Pla2g10, Tmigd3, Asb16, Ttpal, Mfhas1, Smim22, Coq2, Acat2, Traf5, Wap, Cep170b, H2bc4, Aadacl2fm2, Srebf1,
Ttc14, Rbm45, Edrf1, Clns1a, Riok1, Epc2, Ubxn8, Mysm1, Ier3ip1, Sult2a2, Slc41a1, Pold2, Hlf, Bphl, Slc16a7, Heatr1, Timm22, Atp12a, Tnf, Prss35, Zfp292, Lipg, Specc1, Klhdc3, Dusp1,
H1f0, Tprkb, Acot11, Ccbe1, Or2z9, Mmgt1, Atg14, Orc3, Zcchc14, Hdgf, Sdr42e1, Foxo6, Trit1, Stard3nl, Plekhg2, Tbrg4, Cep295nl, Tube1, Ydjc, Marchf1, Spink10, Cybb, Scn2a, Rnf170, Fosb,
Fahd1, Gm13030, Dgat1, Xpa, Fam131a, Sun2, Tmem268, Epas1, Upk3b, Akirin2, Cfb, Atg9b, Icosl, Qser1, Cd83, Slx4ip, Ifi204, Slc35a2, Ngrn, Trmt5, Ncoa2, B430305J03Rik, Mrpl44, Tmppe, Inhbb,
Frmd8, Tdp2, Axin1, Fam161a, Yae1d1, Aox1, Ndst3, Clca3a1, Cxcr4, Uqcrh, Vma12, Tmem240, H2-DMb2, Tnfsf9, Ap1b1, Bpifb4, Grpel1, Acadvl, Ly6g2, Lmtk3, Atg9a, Cdk2ap1, Dock4, Ndufb10, Creld1,
Usp30, Abhd14a, Svop, Spic, Chkb, Pdlim7, Cdc42bpa, Ets2, Fancd2, Lhfpl2, H2-D1, Mt-Cyb, Kcnq2, Dxo, B230217C12Rik, Paip2b, Lcp1, Ptpn22, Dact2, C130050O18Rik, Zfp729a, Dand5, Rc3h2, Dsg3, Rheb,
Mc5r, Ubr7, Zswim9, Fgg, Atp13a2, Or2w6, Mtnr1a, Styxl2, Gpr75, Cct2, Ccl2, Prrc2b, Arhgef17, Pard6g, Hacl1, Fscn1, Fmc1, Pgls, Slc18a1, Birc5, Setd2, Fut10, Ankrd40cl, Usp8, Or4x11,
Slc66a3, Ilf2, Dyrk1a, Slc16a13, Nadsyn1, Ccng2, Srsf7, Cops9, Arhgap22, Chi3l1, Zfp366, Stac2, Nr1h5, Pde1a, Eeig2, Lysmd4, Nr3c2, Chmp4b, Kank1, Arpin, Cyp2c23, Mrpl41, Slc25a39, Ciao2a, Gpn1,
Eed, Dck, Gtf2h3, Ddah2, Ttll3, Lpin2, Ist1, Smox, Csta2, Zcchc9, Naa38, Rps3, Arel1, Btbd6, Acsm4, Crim1, Ighv1-82, Eml2, Rspry1, Sdha, Naglu, Ssc4d, 9930022D16Rik, 4930513O06Rik, Gm49342,
Mrpl12, Snx4, Ppm1k, Lsm14b, Rtp4, Atp5pf, Ywhaz, Arhgef11, Tcp11l1, Crcp, Bhmt2, Scnn1g, Abhd10, Tyw5, Dgkz, Klhl22, Naip5, Stx18, Rasa2, Fbxo21, Gss, Cdh22, Fzd5, Gm527, Dhx8,
Slc26a5, Xpnpep3, Aim2, Tubb5, Spats1, Irak3, Cnnm2, Mpz, Pdxdc1, 1810024B03Rik, Plk1, Etl4, Exosc3, Ankfy1, 6430548M08Rik, Sec23a, Sptlc1, Trim30b, Prpf38a, Fcna, Gorasp2, Usp21, Colq, Acp5, Nopchap1,
Stk38l, Zfp597, Maf1, Adgrf1, Rnf41, Golph3l, Trim45, Hsd17b10, Dnajc7, Sp5, Dpm1, Zfp202, Bpifa3, Tnfsf13, Fam78a, Tmem184b, Slc35a1, Rad9b, Bod1, Tomm20, G3bp2, F2r, Slc18b1, Smg6, Ttl,
Fbxo9, Chmp3, Zfp622, Eps8l2, Or4c35, Sult2a8, Iqgap3, Fmo9, Fam151b, Xrcc4, Sharpin, Smc5, Cldn18, Rnaset2a, Mup5, Fggy, Apof, Bcl10, C1qb, Vps13b, Nipa2, Stard3, Ctps1, Vwa2, Cdk5r1,
Fhdc1, Kalrn, Ifi27l2b, Zfand3, Mrpl14, Slc36a1, Lck, Sccpdh, Zfp395, Rasgrf2, Ube2g2, Hrct1, Pxdn, Rom1, Nthl1, Nsun6, Col8a1, Alg6, Prrc2a, Eloa, Bclaf3, Glipr1, Cyp2a5, Ankrd23, Hoxb2,
Caml, Dhtkd1, Irf6, Dnah17, Atxn2, Dcxr, Ephb3, Atp1a3, Extl3, P2ry14, Hibch, Yipf5, Kdm1b, Mettl18, Romo1, Larp7, Elovl1, Rpusd1, Map3k12, Camk2g, Ptprm, Mrnip, Spata31e2, Pbld1, Aig1,
Vim, Snx17, Tatdn3, Srgap3, Leprot, Piezo1, Slc44a1, Pinlyp, Coro1b, Dph2, Fyb1, Krt33a, Pdgfd, Hpgd, Spns1, Ccdc177, Ppif, Id1, Polr3gl, Tbc1d8, Gse1, Snx15, Ybey, Mapk14, Stx4a,
Jmjd1c, Slc10a4-ps, Eif3j1, Prkcz, Arhgap23, Iffo2, Cnot6, Eif1a, Apba1, Pth2, Ppm1m, Btnl10, Nme1, Txndc12, Mcoln3, Cep85, Tfdp1, Tsfm, Setmar, Dapk2, Oasl1, Kif20b, Hsd3b5, Snapc3, Fbln2,
D3Ertd751e, Seh1l, Shroom3, Hopx, Tat, Nudt4, Pmm2, Mrps18a, Dmkn, Frat2, Tyw2, Cpsf1, Ints2, Prrc1, Ddx39a, Shcbp1l, Psmd4, Dcaf11, Cops3, Nfyb, Crbn, Slc4a4, Cd300ld3, Fcgbpl1, Fgd1,
Tspan4, Wdr72, Slc4a7, Sulf2, Slc16a5, Castor2, Cracr2a, Sdccag8, Lpar3, C1galt1, Cyp26a1, Itm2b, Zbtb8a, Zhx2, Itga2, Fxr1, Mtfmt, Gnaq, Rnf8, Etnk1, Cars1, Prkar1b, Erc2, Pdk3, Cysltr2,
Mrps6, Eaf2, Armc6, Npr2, Ifi27, Grsf1, Pdlim2, Ncln, Zfp65, Tmtc4, Kdelr3, Pah, Ndufb6, Adgrl1, Sh3glb1, Snx11, Hint3, Zfp819, Nkap, Tnrc6a, Zfyve9, Cenatac, Rorb, Ptgfrn, Btg2,
Pycr2, Cilp2, Ugt1a9, Tle5, Pvr, Mtfr2, Plpp6, Rhebl1, Acsl4, Fam124b, Pik3r4, Zfp398, Capza3, Tm2d3, Thumpd3, Chrna10, Ankrd26, Ero1b, Tbc1d22b, Enthd1, Dnaaf5, Med20, Tmem209, Col3a1, Fxr2,
Ces3b, Retsat, Zyg11b, Gfus, Slc25a20, Cdk16, Aldh1a2, Dyrk2, Hdac5, Haus2, Them5, Mink1, Irak2, Asb6, Rmdn1, Ptpn18, Stx6, Kctd3, Polr3f, Vps53, Dnaja4, Rad23b, Golga5, Gm266, Nsfl1c,
Rnf32, Fbxo2, Uprt, Il17ra, Zfp266, Rpl13a, Jdp2, Cep55, Bag3, Pdp2, Fbxl13, Selenok, Fgfr4, Rai14, Wdr74, Evl, Nfkbib, Mpo, Smim14, Mme, Nat8l, Qrich2, Dusp4, Polr1b, Hspa2,
Cpap, Coq8a, Aqp4, Sh3glb2, Btg1, Ccdc157, Zfp112, Prpf18, Eif3l, Farp1, Prrg1, Polr1f, Stt3b, Plscr2, Mettl9, Taf13, Lgals1, Rpl6, Tbc1d14, Cdc42bpg, Hgf, Gramd1c, Serpine3, Gadd45g, Slc15a3,
Atp6v1g2, Senp6, Sema4d, Ctnnal1, Ryk, Kcnip4, Mapk8ip2, Slc7a4, H2-Q4, B930094E09Rik, Gm13278, Rarg, Tmc6, Rpain, Bloc1s2, Atp13a4, Alkbh5, Smc3, Gpr155, Myo15b, Lhx9, Utp20, Rae1, Polr2i, Nab2,
Cntln, Samd12, Col12a1, Exosc10, Ddx59, Cfap161, Sgce, Ranbp17, Sycn, Nt5c3b, Abca8a, Sgpp1, Cend1, Adgra2, Amd1, Ubac1, Rap2c, Kctd17, Gnb1l, Acsm3, Hsp90ab1, Zbtb20, Pla2g3, Grep1, Tspan15,
Rtl8b, Ifitm3, Lin54, Snx7, Ezh2, Dmgdh, Kifc3, Rras, Mettl5, Hhat, Hmgn5, Gle1, Cyp2c55, Ca13, Twf2, Anp32e, Jun, Pipox, Nuf2, Psmb6, Sec61g, Ifit3, Inpp4a, Or10al6, Gucd1,
Dtwd2, Adnp, Espn, Tmem192, Gm14548, Zfp943, Dhx32, Wdr11, Cyp3a57, Slc4a9, Mdh1b, Fjx1, Nherf2, Gm11114, Nkx2-6, Atp9b, Zyx, Hspa14, Sfrp1, Ptbp1, Cenpn, Akr7a5, Tmc7, Barhl1, Acot9,
Creg1, Cacng3, Tuft1, Map2k1, Gbp8, Vma22, Nrep, Hdac11, Psmc4, Zfp524, Necap2, Usp2, Crhr2, Tbx3, Ccnd2, Rab38, Pop5, Txnrd1, Mios, Amer2, Spg21, Limk1, Ccnh, Gk5, Ppwd1,
Zfp707, Atpsckmt, Ube2z, Galnt1, Atp5mk, Cdc50a, Cenph, Rsph3a, Cs, Adamtsl2, Mitf, Tfec, Pigz, Ugt3a2, Dnase1, Kit, Nop56, Shisa5, Kif9, Pin1, Poli, Zhx3, Dnah11, Or2c1, Ap1s1,
Mynn, Zfp595, Herc2, Rgs18, Ak1, Clhc1, Atg101, Nupr1, Esyt2, Ddx47, Tmem18, St6gal1, Mmgt2, Arl16, Cnbd2, Exoc3, Rbbp7, Akr1b10, Vsig10, Rassf6, Aurkaip1, Tapbpl, Cep162, Mcat, Mpped2,
Ndufa13, Snx27, Chrna7, Ripor1, Papss2, Pik3c2g, Olfml2a, Clock, Paqr7, Sfta2, Tsga10, Prss55, Mis18a, Ndufb8, Map1lc3a, Use1, Ccdc28b, Hacd1, Samtor, Ift27, Gm11232, Ccdc166, Noazfp, Ccdc12, Cul1,
Mgam, Mamld1, Mettl25b, Akr1b1, Syngr2, Emc9, Mrps18c, Nin, Atxn2l, Oma1, Hook3, Trip6, Pex3, Or2at4, Cyp20a1, Tmem38b, Fndc11, Ehmt2, Eme1, Etnppl, Bloc1s4, Tnfrsf14, Hip1, Gata6, Rufy2,
Slc39a10, Marco, Ehd3, Mnat1, Coxfa4, Slc23a4, Psmg1, Pbld2, Rnmt, Ankrd61, Clmp, Smim1, Zfp872, Pam16, Pdia5, Tigd2, Vmn1r90, Gmds, Camta1, Cdr2, Dsg2, Mzt1, Arhgap12, Csnk2a2, Plscr1,
Cog7, 6820408C15Rik, Mmp3, Peds1, Fgf21, Vars2, Gtf2h1, Ift25, Otub2, Wsb2, Aatk, AB124611, Emc10, Tmprss9, Casp6, Aif1l, Acsl1, Tex14, Abhd5, Samt2b, Fiz1, Cct7, Gga1, Tnnt2, Efcab12,
Hsd17b14, Gm29394, Hmgb2, Ppp4c, Slx1b, Rabl3, Gm12185, Atp6v1h, Golt1b, Cx3cl1, Dusp14, Atmin, Tmem238, Med10, Tagln2, G430095P16Rik, Clic5, Tlcd3a, Slc6a12, Hic2, Bbs2, Smim26, Stt3a, Klhl20, Zfp532,
Atf7, Rab40c, Pdzk1, Taf1, Gck, Ndufc1, Eci2, Phc2, Cd47, Zfp948, Sult2a4, Efemp2, Rnf135, Rfxap, Pithd1, Pick1, Twf1, Bet1l, Radil, Zdhhc9, Rtl3, F13a1, Tceanc2, Zfand2a, Mterf4,
St3gal6, 3110082J24Rik, Hectd4, Tns3, Taf6, Ndufa11, Pdia4, Marf1, 4930519G04Rik, Accs, Gas7, Ptprj, Otub1, Brwd3, Proser3, Myo9a, Rars1, Hspb9, Pyurf, Acox3, Leng1, Apon, Ndufa6, Sart3, Zfp764l1,
Ppil2, Avpi1, Dhx34, Mrm2, Atad2, Mtbp, G6pc3, Socs5, Wdr1, Snrpb2, Lsm1, Csnk1g2, 2700049A03Rik, Sqor, Laptm4b, Tifa, H1f2, Snap29, Zfp972, Prag1, Gmps, Cox19, Kbtbd7, Spag9, Slc43a3,
Nfe2l2, Klf10, Or6ae1, Specc1l, Arpc2, Samd9l, Snx24, Zfp953, Ripk2, Anp32a, Aldh5a1, Zbtb35, Cox5b-ps, Colec12, Vpreb3, Mospd3, Kcnh6, Capn10, Frrs1, Tbc1d24, Dazap2, Sdf2, Zfp169, Shisa4, Nol3
